Organism: Caenorhabditis elegans
Source: Gene Ontology annotations
Aspect: molecular function
Evidence codes: IEA electronic annotation

Genes annotated directly (1):
- F40F9.10: enables, IEA

GO term: tRNA 4-demethylwyosine alpha-amino-alpha-carboxypropyltransferase activity
Catalysis of the reaction: S-adenosyl-L-methionine + 4-demethylwyosine37 in tRNAPhe = 5'-S-methyl-5'-thioadenosine + H+ + 7-[(3S)-3-amino-3-carboxypropyl]-4-demethylwyosine37 in tRNAPhe.
Identifier: GO:0102522
Parent terms: is a transferase activity, transferring alkyl or aryl (other than methyl) groups; is a catalytic activity, acting on a tRNA
